LAMB2
Homo sapiens, Harmonizome dataset Pathway Commons Protein-Protein Interactions

laminin, beta 2 (laminin S). Laminins, a family of extracellular matrix glycoproteins, are the major noncollagenous constituent of basement membranes. They have been implicated in a wide variety of biological processes including cell adhesion, differentiation, migration, signaling, neurite outgrowth and metastasis. Laminins, composed of 3 non identical chains: laminin alpha, beta and gamma (formerly A, B1, and B2, respectively), form a cruciform structure consisting of 3 short arms, each formed by a different chain, and a long arm composed of all 3 chains. Each laminin chain is a multidomain protein encoded by a distinct gene. Several isoforms of each chain have been described. Different alpha, beta and gamma chain isomers combine to give rise to different heterotrimeric laminin isoforms which are designated by Arabic numerals in the order of their discovery, i.e. alpha1beta1gamma1 heterotrimer is laminin 1. The biological functions of the different chains and trimer molecules are largely unknown, but some of the chains have been shown to differ with respect to their tissue distribution, presumably reflecting diverse functions in vivo. This gene encodes the beta chain isoform laminin, beta 2. The beta 2 chain contains the 7 structural domains typical of beta chains of laminin, including the short alpha region. However, unlike beta 1 chain, beta 2 has a more restricted tissue distribution. It is enriched in the basement membrane of muscles at the neuromuscular junctions, kidney glomerulus and vascular smooth muscle. Transgenic mice in which the beta 2 chain gene was inactivated by homologous recombination, showed defects in the maturation of neuromuscular junctions and impairment of glomerular filtration. Alternative splicing involving a non consensus 5' splice site (gc) in the 5' UTR of this gene has been reported. It was suggested that inefficient splicing of this first intron, which does not change the protein sequence, results in a greater abundance of the unspliced form of the transcript than the spliced form. The full-length nature of the spliced transcript is not known. [provided by RefSeq, Aug 2011] (NCBI Entrez Gene Database, 3913)

Link: http://www.ncbi.nlm.nih.gov/gene/3913
Set type: interacting protein
Association: protein-protein associations from low-throughput or high-throughput protein-protein interaction data
Measurement: association by data aggregation

Genes (424):
SQSTM1, SGPL1, PSMD12, IARS1, RPL6, STK10, GOLGB1, LAMA5, TUBB4B, PRPF6, COPB2, RARS1, NONO, MARS1, H4C6, RPL23, MARK4, SPR, KPNB1, FBXO6, TRIM28, KRT13, PHB1, RPL14, CALR,
GAK, HSPA4, RPS9, CAMK2G, RPL8, DDX5, ZNF512B, RPS5, SRP14, RPS25, EWSR1, PLEC, SRPK1, MYH9, RPS11, HNRNPR, MRE11, DDR1, PRKAB2, PSMC6, SPTAN1, PPL, HNRNPD, HNRNPM, RPL19,
EIF3G, KRT2, CDK3, RPL13, TANK, TNIK, KARS1, RBBP7, STK3, KRT4, KRT8, ITGB4, RRBP1, ABCD3, KRT9, MVP, UPF1, RPS14, EIF3D, NUAK1, TFG, MYL6, DYNC1LI1, RPS28, DSP,
PSMD3, EXOSC10, PSMC3, ILF2, RPS24, RPL5, RPS15A, TNK1, KRT7, GEMIN4, HSD17B4, CCT4, RPS29, PSMD4, TUBA1B, RPLP1, PIM1, NAP1L1, KRT77, TMED9, HMGB1, PRKAG1, PIGK, HSPA5, FLG2,
GCN1, FUS, MAPK8, EZR, TMED10, DYNLL1, RPL12, HSPA1B, EIF3C, KTN1, DARS1, ANXA2, YBX1, EEF1D, BCAP31, HNRNPH1, KRT15, KRT6A, AHNAK, RPL18, DHX15, RPL10A, HNRNPC, IQGAP1, XRCC6,
MELK, NUCLEOLIN, PTK2B, EEF1G, POLR1A, STK4, DYNC1H1, KRT18, TP53BP1, KRT78, CLTC, HSPA8, KRT14, HACD3, AIMP2, IPO7, RPS27, ORC5, AP2B1, LAMA1, GSN, CAMK2D, FAM120A, MARK3, PRKDC,
CAVIN1, LIMA1, LGALS3BP, DNAJC13, RPL7A, PLEKHA5, TUBA4A, RACK1, KRT17, EIF3I, RPL11, CHMP2A, TBK1, GPRC5A, NQO2, ATP5F1B, SURF4, CAT, AZI2, ATP5F1A, PRPF8, RPL37A, TMED2, IGF2BP3, PSMA4,
NAT10, DCD, AAK1, HSP90AB1, PRKCA, SPTBN1, SUB1, RPS18, BMP2K, IKBKE, GSK3A, QARS, ULK3, KRT5, RUVBL1, RPS4X, PPIA, DSG1, YWHAZ, PIK3R2, HSPA9, PSMC4, EIF3E, GTF2I, TBKBP1,
HSP90AA1, GSK3B, RPS20, PSMD1, PABPC4, RPS6KA4, PSMD13, GANAB, ELAVL1, KPNA2, HSPH1, PSMC2, SMC4, HNRNPA3, RAN, UBC, RPS3, SRP9, ENO1, RPS7, HNRNPL, PRKAA1, TNPO1, KRT10, SF3B4,
AP2M1, DDOST, RPL27, CCT7, SERBP1, CAMKK2, RPS10, ASAH1, ANP32A, FLII, COPE, SF3A1, RPS6KA1, LAMC1, PSAP, RPS6KA6, RPN1, HNRNPF, RPS2, ALDH3A2, VCP, PKM, UBA52, MDN1, STAU1,
RPL23A, KRT1, GNL3, COPB1, PABPC1, TGM3, SIK2, MAP3K11, ATXN7, DSC1, PKN2, RPS21, JUP, CSNK2A1, GEMIN5, MAPK14, ACTN4, RPS12, RPL22, PSMB4, DDX21, GRWD1, PRKAG2, PUF60, PRMT1,
SF3B2, PSMB1, RPS8, RPS19, S100A9, RPL7, CAD, TCP1, CKAP4, CSE1L, ACOX1, PSMA6, SF3B1, PRDX1, EEF2, NUMA1, CCT2, LYZ, PRKAB1, HNRNPU, SYNCRIP, ACACA, RPL27A, EPPK1, RPL17,
RPL13A, RANGAP1, LARP4B, AURKA, ALYREF, RPL18A, ARG1, HSPD1, NOP2, PSMD2, RPS26, SFPQ, SNRNP200, FBXO22, DDB1, SNRPD3, RBL1, SIK3, XPO1, PRKACA, STRAP, TNK2, PSMC5, TUBB, RPS16,
AURKB, ITGA6, YWHAE, KRT19, YBEY, FLNB, STAT3, EIF3L, ARFGEF2, FER, HRNR, MLEC, CAPRIN1, DLST, RPS6KA3, PDIA4, CCT3, RPS13, TUBA1C, DDX20, HSP90B1, PRKCD, EIF3B, PRPF19, RPL35A,
PKN1, RPS23, IDS, SYK, PSMC1, RPS6, AP2A1, DYNC1LI2, HDAC6, IGF2BP1, MARK2, AIMP1, KRT16, RUVBL2, MSH6, PSMD11, RPL4, HSPB1, PSMA2, HNRNPA2B1, ANXA1, HNRNPA1, RPL30, RPN2, RPLP0,
ATP2A2, KRT6B, LARS1, YWHAG, TPR, PSMA7, FASN, ALB, RPL24, NPM1, EFTUD2, S100A8, CHLSN, RPL15, RPL10, GAPDH, DHX9, EIF3H, RPL3, RANBP2, COPA, ECPAS, SF3B3, EIF4G1, NSUN2,
DLAT, SNRPD2, DYNC1I2, PRKCSH, PDPK1, CAMK1D, CALCOCO2, FLNA, POLR1C, EIF3A, RPS3A, FYN, ILF3, CCT6A, EPRS1, RPL31, PRKAA2, GYS1, YWHAQ, LARP1, HNRNPK, MAP1B, KRT80, RPSA
